Relations of Homo sapiens REX1BD in curated interaction databases, through Pathway Commons

REX1BD interacts with ACTC1 (BioGRID) [PMID 30890647]; AKT1 (BioGRID) [PMID 34941261]; CTAG1A (IntAct/BioGRID) [PMID 32296183]; CTAG1B (IntAct/BioGRID) [PMID 32296183]; DMWD (IntAct) [PMID 32814053]; DNAJB6 (IntAct) [PMID 32814053]; DNALI1 (IntAct) [PMID 32814053]; GLE1 (IntAct) [PMID 32814053]; GPRASP2 (IntAct/BioGRID) [PMID 32296183]; ICAM5 (IntAct) [PMID 32814053]; KLF11 (IntAct) [PMID 32814053]; MAGEA11 (IntAct/BioGRID) [PMID 32296183]; MAGEA6 (IntAct/BioGRID) [PMID 32296183]; MDFI (IntAct/BioGRID/HPRD) [PMID 16189514, 19060904, 32296183]; NUP58 (IntAct) [PMID 32814053]; OSGEP (IntAct/BioGRID) [PMID 21900206]; PIAS3 (IntAct/BioGRID) [PMID 21900206]; PSMD13 (BioGRID) [PMID 33961781]; PSMD14 (IntAct/BioGRID) [PMID 19615732, 26496610]; PSMD3 (BioGRID) [PMID 33961781]; PSMD7 (IntAct/BioGRID) [PMID 26186194, 28514442, 33961781]; RIGI (BioGRID) [PMID 32513696]; SMN1 (IntAct/BioGRID) [PMID 21900206]; SMN2 (IntAct/BioGRID) [PMID 21900206]; SPRED1 (IntAct) [PMID 32814053].
REX1BD interacts with TK1 (IntAct/BioGRID) [PMID 21900206]; TRIM55 (IntAct/BioGRID) [PMID 31391242]; TRIM63 (IntAct/BioGRID) [PMID 31391242].